GOBP_ESTABLISHMENT_OF_CENTROSOME_LOCALIZATION
Homo sapiens, MSigDB 2026.2.Hs, GO biological process

establishment of centrosome localization

Exact source: GO:0051660

Members (6):
CEP83 DLG1 EZR MISP PAFAH1B1 PKHD1
